MOTN1
Homo sapiens, Harmonizome dataset CCLE Cell Line Gene Mutation Profiles

cell line derived from haematopoietic_and_lymphoid_tissue (Cancer Cell Line Encyclopedia)

Set type: cell line
Association: gene-cell line associations by mutation of gene in cell line
Measurement: gene mutation by hybrid capture sequencing

Genes (84):
STK31, PRKDC, DTX1, HNF1A, HECW1, PCDH15, ATP11A, AKAP12, TAF1L, CACNB2, PTK2, ITGB1, ERCC2, NCAM1, PTK6, PIK3C2G, ASPH, TEC, BUB1B, TLK1, MTOR, NR1H2, TRPM6, CHRNA5, CLTCL1,
TRIP11, MCM3AP, VEGFC, ILK, RBPJ, BCL9, LATS2, ZNF668, ETV1, MRE11, AURKC, FLI1, MAP3K1, PDE4DIP, LRP1, LATS1, WNK3, HSP90B1, EDN1, ITPR2, SEPTIN9, KLK7, PTK2B, MAP3K11, MAP3K5,
FGFR3, FGFR4, TP53, MAML3, STAT5A, CHD9, ACACB, SIK1, ADGRG4, TTN, GUCY2C, PCM1, PAX5, TMEM123, MAP2K1, TAOK3, ANGPTL4, LAMP1, CDK11A, NPRL2, TP63, GRIA3, ADAM28, PAX3, MYLK,
EGF, FBN2, CEP43, EPHA6, NOTCH1, ROBO2, MAP4K1, SLK, SLC6A8
